Set: MYH3
Species: Homo sapiens
Database: Harmonizome dataset Pathway Commons Protein-Protein Interactions
Description: myosin, heavy chain 3, skeletal muscle, embryonic. Myosin is a major contractile protein which converts chemical energy into mechanical energy through the hydrolysis of ATP. Myosin is a hexameric protein composed of a pair of myosin heavy chains (MYH) and two pairs of nonidentical light chains. This gene is a member of the MYH family and encodes a protein with an IQ domain and a myosin head-like domain. Mutations in this gene have been associated with two congenital contracture (arthrogryposis) syndromes, Freeman-Sheldon syndrome and Sheldon-Hall syndrome. [provided by RefSeq, Jul 2008] (NCBI Entrez Gene Database, 4621)
Link: http://www.ncbi.nlm.nih.gov/gene/4621
Set type: interacting protein
Association: protein-protein associations from low-throughput or high-throughput protein-protein interaction data
Measurement: association by data aggregation

Genes (147):
ACTA1 ACTA2 ACTB ACTBL2 ACTC1 ACTG1 ACTG2 ACTN2 ACTN3 ANKRD18A APPL1 ATP2B1 ATP2B2 ATP2B3 ATP2B4 ATP5F1A BANK1 CACNA1A CACNA1B CACNA1C CACNA1D CACNA1E CACNA1S CACNA2D2 CACNA2D3
CACNB1 CACNB2 CACNB3 CACNB4 CACNG2 CACNG4 CALM1 CATSPER1 CATSPER2 CATSPER3 CATSPER4 CATSPERB CATSPERD CATSPERG CBL CEP250 CLIC2 CLIP4 CNGA1 CNGB1 CUL1 DES DYSF EXOC1 EXOC2
EXOC3 EXOC4 EXOC5 EXOC6 EXOC7 EXOC8 FKBP1B H1-0 H1-2 H1-3 H1-6 H2AC13 H2AX H2BC5 H4C6 HNRNPA2B1 HNRNPC HTR3A HTR3B HTR3C HTR3D ICAM1 IGSF8 ITPR1 ITPR2
ITPR3 KRT17 KRT18 KRT8 LAMTOR5 LMNA MCOLN1 MCOLN2 MCOLN3 MYH11 MYH13 MYH2 MYH7 MYH9 MYL12A MYL3 MYLK MYLK2 MYLK3 MYO1C NPM1 OPTN ORAI1 P2RX1 PPP1R7
PRKD3 RALA RALY RPS3 RYR1 RYR2 RYR3 SNAPIN SRI STIM1 TGIF2LY TPCN1 TPCN2 TPM1 TRDN TRPA1 TRPC1 TRPC3 TRPC4 TRPC4AP TRPC5 TRPC6 TRPC7 TRPM1 TRPM2
TRPM3 TRPM6 TRPM7 TRPM8 TRPV1 TRPV2 TRPV3 TRPV4 TRPV5 TRPV6 TSC2 TTN TUBB2A TULP3 USP42 VASP VIM YWHAE YWHAG YWHAH YWHAQ YWHAZ
